death effector domain binding
Sus scrofa, Gene Ontology annotations

Binding to a DED domain (death effector domain) of a protein, a homotypic protein interaction module composed of a bundle of six alpha-helices that is related in structure to the death domain (DD).

Identifier: GO:0035877
Synonyms: DED binding
Parent terms: is a protein domain specific binding
Aspect: molecular function
Evidence codes: IEA electronic annotation

Genes annotated directly (1):
- CASP10 (caspase 10): enables, IEA
